Organism: Homo sapiens
Source: Probes & Drugs

Targets (9):
- POLB (DNA polymerase beta): biochemical pActivity 6.5
- KMT2A (lysine methyltransferase 2A): biochemical pActivity 4.5
- TGR: biochemical pActivity 4.3
- MAPT (microtubule associated protein tau): biochemical pActivity 4.55
- MEN1 (menin 1): biochemical pActivity 4.5
- KDM4E (lysine demethylase 4E): biochemical pActivity 4.5
- ALDH1A1 (aldehyde dehydrogenase 1 family member A1): biochemical pActivity 4.6
- FFP: biochemical pActivity 4.55
- FBXO3 (F-box protein 3): biochemical pActivity 4.85

Compound: PD228354
